# GSK3A human kinase ARCHS4 coexpression

Organism: Homo sapiens
Source: Enrichr library ARCHS4 Kinases Coexp
Set type: genes whose expression correlates most with the named gene across public RNA-seq samples
Resource: http://amp.pharm.mssm.edu/archs4

Genes (299):
MAPKAPK2, USP5, KDM5C, RAB1B, HCN2, TNK2, KIFC2, ATP13A2, MINK1, RAB5C, GRINA, DIRAS1, PTPN23, TLE5, ZNF768, ZNF282, GPAA1, NCOR2, EPN1, GNB2, AXIN1, ANAPC2, ARHGEF11, GNAI2, HIRA,
MAPK3, PPP1R9B, FZR1, SBF1, PITPNM1, SCRIB, PSMD3, CRTC2, SKI, PRRC2B, DAZAP1, FBRSL1, MAP7D1, ZDHHC8, ACAP3, TSC22D4, ATN1, DYNLL2, ATP6V0C, WDTC1, FBRS, ZER1, DGKZ, PTOV1, ANKRD52,
PIK3R2, CARM1, ADAM11, STK40, TBC1D10B, FOXO4, SPINDOC, MED15, PHC2, MGAT4B, SIN3B, STRN4, PTGES2, ARF3, LDB1, RNF40, IRAK1, RPL28, CTDNEP1, GATAD2A, RNF44, TAF15, PSD, INO80E, PLEKHM2,
CSNK1G2, DCTN1, KLC2, INPPL1, SUPT5H, CAMTA2, CSNK1D, USP19, CHMP4B, SF3A2, TMEM184B, ZYX, GDI1, MAPK8IP3, ZMIZ2, ELK1, RALGDS, UBALD1, AP3D1, LRP3, PRR12, KLF16, SUPT6H, CDC34, AKT2,
LASP1, DCAF15, MEGF8, CALM3, ULK1, SNRNP70, RFNG, LSM14B, SF1, MBD3, AGPAT3, UBE2M, HNRNPUL2, PCNX3, TMEM94, LMTK3, STMN3, APH1A, TBC1D9B, DENND4B, ABR, SLC25A23, NACC2, MEN1, ACIN1,
MTCH1, RPS6KA4, GIT1, ABHD17A, PKN1, DLST, ATXN7L3, SNPH, CLUH, TMEM250, CDK16, OGFR, PPP3R1, CPSF7, RAB11B, ZBTB7B, SRF, CHERP, PPP6R1, XAB2, MARK2, ZNF787, DUS1L, TRAF7, BAG6,
WBP2, PI4KA, PPP1R12C, MBD6, IRF2BP1, REPIN1, ZNF865, ARFGAP1, YKT6, U2AF2, NFE2L1, AKT1, KCNC3, ARHGDIA, SREBF2, ARL8A, ZNF316, POM121, STK11, GLYR1, NACC1, ATXN2L, DNAJC5, ADD1, PTPA,
RAVER1, RABL6, SCYL1, SLC4A2, AKT1S1, RAB35, MXD4, MTA1, PIP5K1C, RAB11FIP3, PACS1, SRRT, CIZ1, RAB5B, SENP3, SYMPK, SH3GLB2, TBKBP1, PRPF19, NUCB1, HCFC1, UBXN6, PTBP1, MOGS, BSG,
VARS1, TFE3, HDGF, KMT2B, CLASRP, PRKCSH, ZFAND3, PNPLA6, ATP1A1, DNAJB2, UPF1, IQSEC2, IMPDH1, SART1, CNTNAP1, B4GALT2, ZNF777, CSK, CAPN15, ZNF598, PRKACA, GAK, RNPEPL1, MAP2K7, GRK2,
UBQLN4, UBTF, MAZ, SZRD1, MLLT1, SH2B1, PBX2, UBA1, EVI5L, GANAB, EDC4, USF2, PRRC2A, HNRNPUL1, EEF2, NDOR1, WIZ, CHTF8, ITPK1, TMEM259, SRCAP, TAOK2, AKAP8L, TNPO2, ADGRL1,
NELFB, CCAR2, SETD1A, CNOT3, KHSRP, DVL1, DNM2, SH3GL1, FAM219A, INTS1, SEPTIN9, AP2A2, ZC3H7B, BRSK1, CENPB, MADD, MAP2K2, MED25, GNB1, CLSTN1, CLSTN3, TRIM28, NEURL4, ERF, CLPTM1,
MAP3K10, BTBD2, H1-10, AGAP3, IQSEC1, HNRNPL, TGFB1, CLCN7, EMD, FBXL19, SH3BP5L, REXO1, RNF187, SF3A1, SRRM2, CAPNS1, SMG5, DLG4, LEMD2, CAMKK2, CDC37, CIC, SDF4, HNRNPUL2-BSCL2
